PMC6292939-41598 2018 36168 MOESM8 ESM.xlsx-MECP2-Unnamed 1 MECP2
Homo sapiens, Enrichr library Rummagene transcription factors

Study: PMC6292939
Set type: gene sets mined from supplementary tables of open-access papers
Resource: https://rummagene.com/

Genes (33):
ATP11A BCAM BMERB1 CAB39L CDK18 CUX1 DNASE1 EFHD1 EPB41L1 FARP1 GNG4 GPALPP1 GTF2F2 HOXA3 LRCH1 MUC20 N4BP2L2 PCIF1 PTK2 SEMA6C SHISA4 SLC35H1 SMYD5 SPRYD7 SRCIN1
SUPT20H TCEA2 TDRKH TMTC4 TNNC2 TOP1MT VEGFA ZDHHC9
